# TAF1 GM12891 hg19

Organism: Homo sapiens
Source: Enrichr library ENCODE TF ChIP-seq 2015
Set type: target genes near binding peaks of a transcription factor in ChIP experiments
Resource: http://genome.ucsc.edu/ENCODE/downloads.html

Genes (1991):
AAGAB, AAK1, AARS2, ABCA5, ABCB7, ABRAXAS2, ABT1, ABTB2, ACAD10, ACAD9, ACADSB, ACAT1, ACBD3, ACER2, ACIN1, ACKR3, ACO2, ACOT8, ACP2, ACSF3, ACSL3, ACTR2, ACTR3B, ACTR5, ACTR6,
ADAM22, ADAR, ADAT2, ADCK5, ADH5, ADPGK, ADPRH, ADPRS, ADRM1, ADSL, AEBP2, AFG2B, AGGF1, AGL, AGPS, AHCYL1, AHR, AICDA, AIP, AKAP10, AKAP17A, AKAP8, AKAP9, AKIRIN1, ALG10B,
ALG11, ALG5, ALKBH1, AMACR, AMD1, AMDHD2, ANAPC10, ANAPC11, ANAPC2, ANK2, ANKFY1, ANKHD1, ANKHD1-EIF4EBP3, ANKRD40, ANP32A, ANTKMT, AP2B1, AP3B1, AP3D1, AP5S1, AP5Z1, APMAP, APOBEC3C, APOLD1, APTX,
ARCN1, AREL1, ARFGEF1, ARFGEF2, ARFIP1, ARHGAP17, ARHGAP30, ARHGDIA, ARHGEF2, ARHGEF35, ARID1B, ARID5A, ARL14EP, ARL6IP1, ARL8B, ARMC1, ARNT, ARPC1A, ARPC1B, ARPC3, ARRDC3, ASAH2B, ASB1, ASB6, ASPSCR1,
ATAD3B, ATG101, ATG14, ATG4D, ATG5, ATIC, ATP1A1, ATP1B3, ATP2A2, ATP2C1, ATP5IF1, ATP5MC1, ATP5MC3, ATP5MJ, ATP5MK, ATP5PD, ATP6V0D1, ATP6V0E1, ATP6V1G1, ATP9B, ATPAF2, ATR, ATXN1L, ATXN2, AVL9,
B3GNT2, B4GALT7, BASP1, BATF, BBS1, BBS10, BBS4, BCCIP, BCDIN3D, BCKDHA, BCKDHB, BCL2L11, BCL2L13, BECN1, BET1, BEX4, BFAR, BIRC3, BLNK, BLOC1S2, BLOC1S4, BLOC1S6, BLTP2, BMS1P4, BOLA1,
BOLA3, BPGM, BRCA2, BRD9, BRF2, BRIX1, BRK1, BRPF1, BRWD1, BTBD10, BTG2, BUD13, C11orf24, C11orf58, C12orf57, C15orf40, C17orf75, C18ORF21, C19orf47, C1D, C1orf50, C1orf52, C1orf74, C22orf23, C5orf15,
C5orf34, C9orf78, CAB39, CACYBP, CALCRL, CALM1, CALR, CAPNS1, CAPRIN1, CARF, CARS2, CBX4, CCAR2, CCDC137, CCDC43, CCDC57, CCDC7, CCDC71, CCL22, CCL3L1, CCL3L3, CCM2, CCND2, CCNK, CCS,
CCT7, CCT8, CCZ1, CD22, CD274, CD2BP2, CD40, CD58, CD68, CD69, CD80, CDC123, CDC26, CDC37L1, CDC40, CDC6, CDCA4, CDK12, CDK5RAP1, CDKAL1, CDKL5, CDKN1B, CDKN2AIP, CDPF1, CEBPZ,
CENPU, CEP20, CEP68, CFAP410, CGGBP1, CHCHD1, CHCHD2, CHCHD7, CHD2, CHD4, CHKA, CHMP1A, CHMP1B, CHPF2, CHST2, CHSY1, CHTF8, CHUK, CIAO3, CIAPIN1, CITED2, CKAP2, CKLF, CKLF-CMTM1, CKS2,
CLASRP, CLEC2D, CLNS1A, CLPX, CLTA, CLUHP3, CMAS, CMTR1, CNBP, CNOT1, CNOT3, CNOT7, CNST, CNTLN, COA1, COA3, COA4, COA5, COA6, COASY, COG1, COG8, COMMD1, COMMD2, COMMD3,
COMMD3-BMI1, COPS2, COPS3, COPS6, COPS7B, COPS9, COQ5, COQ9, CORO1C, COX11, COX16, COX5A, COX5B, COX6A1, COX7A2L, COX7B, COX7C, COX8A, CPEB4, CPNE1, CR2, CRBN, CREB3, CREBZF, CSGALNACT2,
CSKMT, CSTF2T, CSTF3, CTDNEP1, CTH, CTNNB1, CTU1, CUL3, CUL4A, CWC27, CWF19L2, CYC1, CYP51A1, CYSTM1, DAAM1, DAGLB, DAPP1, DBI, DBNL, DCAF10, DCAF15, DCAF5, DCP1A, DCTN3, DCTN5,
DCTN6, DCUN1D5, DDA1, DDB1, DDHD2, DDI2, DDIT3, DDIT4, DDTL, DDX19A, DDX19B, DDX21, DDX23, DDX41, DDX46, DDX52, DEF8, DELE1, DENR, DFFA, DGUOK, DHRS7B, DHTKD1, DHX35, DHX36,
DHX8, DIAPH1, DIAPH3, DLST, DMAC1, DNAJA1, DNAJA2, DNAJB1, DNAJB4, DNAJB9, DNAJC24, DNAJC30, DNAJC9, DNPH1, DNTTIP2, DOCK8, DOLK, DOLPP1, DPCD, DPH1, DPH5, DPH6, DRAM2, DRG1, DRG2,
DSTYK, DTX2, DUS1L, DUSP1, DYNLT2, E2F3, ECI1, EDC4, EDF1, EEF1A1, EEF1AKMT2, EFCAB14, EFHD2, EHD1, EHD4, EIF1AX, EIF1AY, EIF2B1, EIF2S2, EIF2S3, EIF3B, EIF3D, EIF3F, EIF3G, EIF3H,
EIF3I, EIF3J, EIF3L, EIF3M, EIF4A3, EIF4E2, EIF4EBP2, EIF4EBP3, EIF4G3, EIF5A, EIF5B, EIF6, ELAC1, ELAC2, ELOC, ELOVL1, ELP2, ELP3, ELP4, ELP6, EMB, EMC1, EMC3, EMC4, EMG1,
EP400P1, EPCIP-AS1, EPRS1, EPSTI1, ERAL1, ERCC3, ERCC4, ERCC5, ERCC8, ERI1, ERI2, ERICH1, ERICH6, ERN1, ESD, ESF1, ETAA1, ETFA, ETNK1, ETV5, EXD2, EXOC2, EXOC3-AS1, EXOC4, EXOC7,
EXOC8, EXOSC1, EXOSC4, EXOSC6, EXOSC7, EZR, F8A1, F8A2, F8A3, FAAP100, FAAP24, FABP5P3, FAF1, FAHD1, FAM117A, FAM120B, FAM162A, FAM168B, FAM218A, FAM227B, FAM241A, FAM32A, FAM43A, FARP2, FARSA,
FASN, FASTKD3, FASTKD4, FASTKD5, FAU, FBH1, FBL, FBXL17, FBXO22, FBXO28, FBXO36, FBXO4, FBXO42, FBXO46, FBXO7, FBXW2, FBXW8, FCER2, FCF1, FDX2, FERRY3, FLJ30679, FLYWCH2, FN3KRP, FNIP1,
FOS, FOXK1, FOXO1, FOXRED1, FRMD8, FRS2, FSAF1, FSCN1, FTH1, FTL, FYCO1, FYN, FYRD1, G2E3, G3BP1, G3BP2, GABPB2, GADD45B, GAK, GALNT10, GALNT2, GAPDH, GATAD1, GATC, GATD1,
GCC1, GCDH, GCH1, GCN1, GDPGP1, GEMIN5, GEMIN6, GEMIN7, GET3, GFER, GFPT1, GGA1, GGCX, GINS4, GLB1L, GLI4, GLIPR1, GLOD4, GLRX3, GLRX5, GLS, GLYCTK, GLYR1, GMDS, GMFB,
GMPPA, GNAI3, GNB1, GNB1L, GNGT2, GNPAT, GNPDA2, GNPTG, GOLGA5, GOLPH3, GOPC, GOSR1, GOT2, GPAM, GPHRB, GPR65, GPS2, GPX1, GPX4, GRB2, GRPEL1, GRPEL2, GRSF1, GSPT2, GSTK1,
GTF2A1, GTF2B, GTF2H1, GTF2H2, GTF2H2B, GTF2H2C, GTF2H3, GTF2H5, GTPBP4, GTSE1-DT, GXYLT1, H1-10, H1-10-AS1, H2BC10, H2BC26, H2BC9, H3-3A, H3C12, H3C3, H3P6, H4C1, H4C11, H4C15, H4C4, H4C5,
H6PD, HAGH, HAPSTR1, HAUS6, HAX1, HDAC1, HDAC2, HDDC3, HDHD2, HDIP1, HELQ, HEMK1, HEMK2, HERC1, HERPUD2, HES1, HEXIM1, HIC2, HIF1AN, HIGD1A, HIPK1, HIVEP2, HM13, HMGA1, HMGB1,
HMGCL, HMGXB3, HMOX1, HNRNPA1L2, HNRNPAB, HNRNPM, HNRNPU, HPDL, HPS4, HPS6, HROB, HSD17B10, HSD17B11, HSF1, HSF2BP, HSP90AB1, HTT, HUWE1, IARS1, ICE1, ICE2, ICOSLG, IDH2, IDH3B, IDNK,
IER3, IER5L, IFI16, IFI30, IFI44, IFNAR2, IFT56, IFT57, IGF2R, IGFLR1, IGHMBP2, IKZF5, IL10RA, IL17RA, IL2RB, IL2RG, IL4I1, IL6ST, ILF2, INPP5D, INTS1, INTS12, INTS14, INTS3, INTS4,
INTS5, INTS6L, INTS8, IPO11, IPO7, IQCB1, IQGAP1, IRAK4, IRF1, IRF4, IRF8, ISCA2, ISOC1, ITCH, ITGB7, ITPA, ITPR1, JMJD1C, JMY, JPX, JRK, KANSL2, KANSL3, KAT6B, KAT8,
KBTBD4, KBTBD6, KCNN3, KCNQ1OT1, KCTD13, KCTD20, KCTD5, KDELR2, KDM2A, KDM4B, KDM4C, KDM5B, KHDC4, KHDRBS1, KHNYN, KIAA0825, KIAA1143, KIF2A, KIF9, KLHDC4, KLHL20, KLHL24, KLHL26, KLHL6, KLHL7,
KNOP1, KPNA2, KPNB1, KRCC1, KRR1, KTI12, KYAT1, L3HYPDH, L3MBTL2, LARP4, LARS2, LAS1L, LAX1, LBH, LCMT1, LCOR, LDAH, LDHB, LEMD2, LEMD3, LENG9, LEO1, LIN52, LIN7C, LINC00265,
LINC01547, LLPH, LMNA, LMO4, LMTK2, LNPK, LOC100009676, LOC100128881, LOC100130691, LOC100130855, LOC100131067, LOC100131564, LOC100132356, LOC100268168, LOC100287015, LOC100287765, LOC100288069, LOC100288842, LOC100289361, LOC100289495, LOC100289561, LOC100505676, LOC100505687, LOC100505826, LOC100505894,
LOC100506233, LOC100506804, LOC100506866, LOC100507217, LOC100507240, LOC100507246, LOC100507250, LOC100507266, LOC100507466, LOC100507564, LOC100616668, LOC100630918, LOC100630923, LOC148189, LOC148413, LOC284408, LOC338758, LOC375190, LOC391322, LOC400604, LOC401397, LOC401588, LOC401980, LOC440288, LOC554206,
LOC643770, LOC645431, LOC645513, LOC646626, LOC652276, LOC728613, LOC81691, LONP1, LONP2, LPIN1, LRPPRC, LRRC40, LRRC47, LRRC58, LRRC59, LRRFIP2, LRWD1, LSM10, LSM3, LTN1, LUC7L3, LUZP1, LYAR, LYPLA2, LYPLAL1,
MAD1L1, MAGED1, MAGOH, MAGOHB, MALSU1, MAML1, MAN1A1, MAN1B1, MANBAL, MAP1S, MAP2K2, MAP2K4, MAP2K7, MAP3K4, MAP4, MAPK6, MAPKAP1, MARCHF7, MARCKSL1, MAST2, MAT2A, MAVS, MAX, MBLAC2, MBTPS2,
MCAT, MCM4, MCMBP, MCPH1, MCRS1, MCU, MEAF6, MECR, MED1, MED10, MED15, MED17, MED18, MED21, MED23, MED26, MED27, MED28, MED6, MED8, MED9, MEF2B, MEGF8, METAP2, METRNL,
METTL14, METTL16, METTL18, METTL22, METTL25, METTL25B, METTL2A, METTL2B, METTL3, METTL5, MFN1, MGC72080, MIA3, MICOS10, MICOS10-NBL1, MIOS, MIR1281, MIR181A2HG, MIR2110, MIR320A, MIR3615, MIR3652, MIR3917, MIR3928, MIR4513,
MIR4519, MIR4736, MIR564, MIR636, MIX23, MKNK2, MKRN2, MNAT1, MOB3A, MOGS, MON2, MPI, MPLKIP, MPV17, MRFAP1, MRI1, MRM1, MRM2, MRM3, MRNIP, MRPL10, MRPL11, MRPL12, MRPL15, MRPL18,
MRPL19, MRPL20, MRPL21, MRPL22, MRPL33, MRPL35, MRPL37, MRPL39, MRPL43, MRPL44, MRPL47, MRPL49, MRPL50, MRPL52, MRPL54, MRPL55, MRPL9, MRPS10, MRPS14, MRPS15, MRPS16, MRPS17, MRPS2, MRPS31, MRPS34,
MRPS35, MRTFA, MRTO4, MS4A1, MSANTD2, MTAP, MTCH1, MTERF1, MTERF4, MTF1, MTF2, MTHFD2, MTHFD2L, MTIF2, MTMR1, MTMR4, MTRR, MTX3, MUS81, MVD, MXD1, MYBBP1A, MYL6B, MYLIP, MYO1E,
MZB1, N4BP2L2, NAA38, NAA50, NACC1, NAF1, NAGPA, NAPSB, NARS1, NASP, NAT10, NBAS, NBPF11, NBR2, NCAPH2, NCBP3, NCKAP1L, NCOA3, NCOR1, NCSTN, NDOR1, NDUFA1, NDUFA10, NDUFA13, NDUFA2,
NDUFA9, NDUFAB1, NDUFAF1, NDUFAF6, NDUFAF7, NDUFB11, NDUFB6, NDUFB7, NDUFB8, NDUFB9, NDUFS3, NDUFS6, NEAT1, NECAP1, NECAP2, NEK9, NEMF, NEMP1, NEMP2, NEURL2, NFAT5, NFATC2IP, NFKB1, NFKB2, NFKBIA,
NFKBIZ, NFS1, NFX1, NGRN, NHERF1, NICN1, NIF3L1, NIPSNAP2, NIPSNAP3A, NIT2, NMD3, NME1, NME1-NME2, NOA1, NOAZFP, NOC3L, NOL10, NOL11, NOL12, NOL6, NOL7, NOM1, NOP53, NOP58, NOPCHAP1,
NOSIP, NPRL3, NRBP1, NRDC, NSL1, NSMCE1, NSMCE3, NSUN3, NSUN5P2, NTMT1, NUBP1, NUDC, NUDCD2, NUDCD3, NUDT1, NUDT18, NUDT21, NUDT4, NUDT4B, NUFIP1, NUP107, NUP133, NUP188, NUP54, OAZ1,
OGDH, OGT, OIP5-AS1, OPA1, ORAI3, ORC3, ORC5, ORMDL2, OSBPL3, OSR2, OTUD6B, OTUD7B, P2RY8, PABPC4, PACRGL, PAFAH1B2, PAK1IP1, PAK4, PALB2, PANK4, PARK7, PARN, PARP15, PARP9, PCF11,
PCID2, PDCD1, PDCD6, PDCD7, PDCL3, PDLIM5, PDLIM7, PDS5B, PDSS2, PDXDC1, PDZD8, PEAK1, PEBP1, PET117, PEX13, PEX14, PEX19, PEX26, PEX3, PEX6, PFKP, PGAM1, PGAP3, PGBD1, PGD,
PGGT1B, PGM2, PGS1, PHAX, PHF14, PHF21A, PHLDA1, PI4K2A, PI4K2B, PI4KA, PI4KAP2, PIAS4, PIGF, PIGG, PIGL, PIGT, PIGY, PIH1D1, PIK3R6, PINX1, PITHD1, PKD2L2, PKN2, PLD3, PLEKHA3,
PLEKHJ1, PLEKHM3, PLEKHO2, PLK4, PLPBP, PLRG1, PMPCA, PMPCB, PMS2, PMS2P3, PNN, PNRC1, PNRC2, POFUT1, POGLUT1, POGZ, POLDIP2, POLE, POLG, POLG2, POLH, POLL, POLR1C, POLR1E, POLR1F,
POLR2B, POLR2C, POLR2E, POLR2F, POLR2G, POLR2H, POLR2K, POLR2L, POLR2M, POLR3A, POLR3D, POLR3E, POM121C, POMK, POMP, POP5, PPA1, PPCDC, PPDPF, PPIF, PPIH, PPM1B, PPM1G, PPME1, PPP1R12B,
PPP1R15A, PPP1R3E, PPP1R7, PPP2R1B, PPP2R5A, PPP3CC, PPP5C, PPRC1, PPTC7, PPWD1, PRDM4, PRDX5, PRDX6, PRIM2, PRKAB1, PRKAG1, PRKDC, PRMT2IP, PRMT7, PRORSD1P, PRPF18, PRPF3, PRPF38B, PRPF4, PRPF6,
PRPSAP2, PRRC2C, PRXL2A, PSD4, PSMA4, PSMA5, PSMA8, PSMB10, PSMB4, PSMB7, PSMC1, PSMC6, PSMD11, PSMD2, PSMD3, PSMD4, PSMD5, PSMD6, PSMD7, PSMG3, PSMG3-AS1, PSPC1, PTAR1, PTBP1, PTCD2,
PTMA, PTPN11, PTPN13, PTPRCAP, PTRH2, PTS, PTTG1, PUF60, PURA, PXT1, PYCR2, PYGO2, PYM1, QARS, QKI, QNG1, QRICH1, QRSL1, QTRT1, R3HCC1, R3HCC1L, RAB11A, RAB11FIP1, RAB21, RAB22A,
RAB3GAP2, RABEP1, RABGGTB, RABL3, RABL6, RACK1, RAD1, RAD23A, RAD50, RAF1, RALGAPA1, RAMAC, RAN, RANBP2, RANBP6, RAP2B, RARS1, RARS2, RASGRP1, RBAK, RBAK-RBAKDN, RBBP6, RBL1, RBM10, RBM12,
RBM14, RBM14-RBM4, RBM15B, RBM28, RBM33, RBM34, RBM38, RBM45, RBM48, RBM8A, RCC1, RCE1, RCHY1, RCOR1, REL, RELT, REPIN1, REPS1, RFC3, RFC5, RFT1, RFWD3, RFXANK, RGPD5, RGS2,
RGS5, RHOB, RHOV, RIF1, RIMOC1, RING1, RIOX1, RLF, RMC1, RMI2, RMND5B, RNASEH1, RNASEH1-DT, RND1, RNF10, RNF113A, RNF114, RNF138, RNF167, RNF169, RNF185, RNF26, RNF34, RNMT, ROMO1,
RPAP1, RPAP2, RPF2, RPL10A, RPL13, RPL14, RPL18A, RPL22, RPL24, RPL26L1, RPL35, RPL36AL, RPL37, RPL37A, RPL7A, RPLP0, RPLP1, RPP25L, RPP30, RPP38-DT, RPS13, RPS14, RPS16, RPS17, RPS2,
RPS20, RPS23, RPS28, RPS29, RPS3A, RPS4Y1, RPS6KB1, RPS6KB2, RPS7, RPS9, RPSA, RPTOR, RPUSD4, RRAGA, RRN3, RRP15, RRP1B, RRP9, RRS1, RSAD1, RSBN1L, RSPRY1, RSRC1, RSRC2, RTN3,
RTN4IP1, RTTN, RUNX3, RUSF1, RUVBL2, RWDD4, SAAL1, SAE1, SAMM50, SAMSN1, SAP30, SAP30BP, SAR1B, SARS2, SART1, SASH3, SBNO2, SC5D, SCAF8, SCARNA2, SCFD1, SCIMP, SCO1, SCYL3, SDAD1,
SDHAF1, SDHAF2, SDHAP1, SDHC, SDHD, SDR39U1, SEC22B, SEC23A, SEC61B, SEC61G, SECISBP2, SEH1L, SELENOI, SEM1, SEMA6A, SEPHS2, SEPTIN11, SEPTIN2, SEPTIN7P2, SERINC1, SERP1, SERTAD1, SETD4, SF3A2, SF3B1,
SF3B2, SF3B3, SF3B5, SFPQ, SFT2D2, SH3BGR, SHKBP1, SIK1, SIKE1, SIPA1L3, SIRAL1, SIRT1, SIRT6, SKIC8, SLAIN2, SLAMF7, SLBP, SLC16A1, SLC1A5, SLC25A3, SLC25A33, SLC25A36, SLC25A4, SLC25A40, SLC25A46,
SLC25A51, SLC25A53, SLC30A6, SLC30A7, SLC30A9, SLC35A1, SLC35A2, SLC35B1, SLC38A1, SLC38A10, SLC39A6, SLC50A1, SLC5A3, SLC7A11, SLC7A6OS, SLC9A3-OT1, SLFN5, SLIRP, SLTM, SLX1A, SLX1B, SMAD4, SMAP2, SMARCC1, SMC1A,
SMCR8, SMG5, SMG7-AS1, SMG8, SMG9, SMIM14, SMIM15, SMNDC1, SMU1, SMYD5, SNAPIN, SNHG1, SNHG11, SNHG12, SNHG3, SNHG5, SNHG7, SNHG8, SNRNP200, SNRNP25, SNRNP40, SNRNP48, SNRPB2, SNRPE, SNU13,
SNURF, SNX13, SNX14, SNX17, SNX29, SNX5, SOCS1, SOCS4, SOD1, SOX4, SOX9, SP100, SP140, SPAG5-AS1, SPC24, SPCS2, SPG7, SPHK2, SPIN3, SPOUT1, SPRING1, SPRTN, SPRYD4, SPTAN1, SPTLC1,
SREK1IP1, SRP14, SRP19, SRP72, SRPRA, SRRD, SRRT, SRSF1, SRSF11, SRSF3, SRSF9, SS18L2, SSBP1, SSNA1, STAG1, STAG3L3, STARD4, STAT1, STAT6, STIP1, STK11, STK16, STK17A, STK4, STMP1,
STOML2, STRIP1, STT3A, STX12, STX18, STX6, STXBP2, STYXL1, SUFU, SUMF2, SUMO1, SUPT4H1, SUPT5H, SURF1, SURF2, SURF6, SUZ12, SYAP1, SYF2, SYNCRIP, SYNGR2, SYNRG, TAB1, TACO1, TADA3,
TAF11, TAF12, TAF13, TAF2, TAF5, TAGLN2, TANGO6, TASP1, TATDN1, TATDN3, TBC1D15, TBC1D19, TBCB, TBCE, TBK1, TBP, TCEA1, TCEANC2, TCF12, TCIRG1, TCTA, TDG, TDP1, TDP2, TEC,
TEFM, TERF2, TEX30, TEX9, TFCP2, TFDP2, TFIP11, TFPT, TGDS, THADA, THAP1, THAP5, THAP6, THAP7-AS1, THEMIS2, THOC1, THOC5, THSD1P1, THUMPD1, THUMPD3, TIFA, TIMM17A, TIMM21, TIMM22, TIMM29,
TIMM8B, TIMMDC1, TINF2, TJAP1, TKFC, TLE3, TLE4, TM9SF1, TMED9, TMEM101, TMEM126A, TMEM126B, TMEM131, TMEM161B, TMEM165, TMEM179B, TMEM18, TMEM203, TMEM208, TMEM214, TMEM245, TMEM259, TMEM35B, TMEM41A, TMEM62,
TMEM69, TMEM94, TMPO, TMSB10, TMSB4X, TMUB2, TMX4, TNFRSF10D, TNFRSF1B, TNFSF9, TOMM20, TOMM22, TOMM40L, TOMM7, TOMM70, TOP1, TOP3B, TOR1A, TOR1AIP2, TOR1B, TOR2A, TOR3A, TPCN1, TPGS1, TPK1,
TPRKB, TPST1, TPT1, TRA2A, TRAF3IP3, TRAF4, TRAF6, TRAFD1, TRAPPC12, TRAPPC2B, TRAPPC4, TRAPPC6B, TRAPPC8, TRIAP1, TRIB1, TRIM11, TRIM24, TRIM25, TRIM28, TRIM38, TRIM4, TRIM41, TRIM52, TRIP4, TRIT1,
TRMT10C, TRMT13, TRNT1, TRPC4AP, TSFM, TSHZ1, TSLIG3B, TSNAX, TSNAX-DISC1, TSPYL2, TSR3, TSTD1, TSTD2, TTC1, TTC31, TTC4, TTF1, TTI1, TUBA1A, TUBA1C, TUBA4A, TUBB4B, TUBB6, TUBGCP3, TUBGCP5,
TUSC2, TVP23B, TWF1, TXLNA, TXLNG, TXNDC11, TXNRD2, TYW3, U2AF1, UBA1, UBA2, UBA3, UBA52, UBAP1, UBAP2, UBB, UBE2A, UBE2D1, UBE2D2, UBE2G2, UBE2J1, UBE2Z, UBL5, UBL7, UBOX5,
UBR1, UBR3, UBR4, UBR5, UBXN1, UCKL1, UFL1, UGP2, UHRF1, UHRF2, UIMC1, UMPS, UNC45A, UPF1, UQCC6, UQCR10, UQCRQ, URB1, URM1, USE1, USP10, USP11, USP16, USP21, USP24,
USP3, USP38, USP39, USP4, USP48, UTP11, UTP14A, UTP18, UTP20, UTP23, UTP25, UTP4, UVRAG, VAC14, VAMP1, VAMP4, VASP, VAV2, VCPIP1, VCPKMT, VIRMA, VMA12, VMP1, VPS11, VPS25,
VPS33A, VPS33B, VPS37A, VPS39, VPS41, VPS4A, VPS4B, VPS50, VPS53, VPS72, VPS9D1, VTA1, VTRNA2-1, VWA5A, WAPL, WARS1, WASHC2EP, WASHC4, WBP1, WDR20, WDR24, WDR25, WDR27, WDR31, WDR33,
WDR43, WDR48, WDR53, WDR55, WDR70, WDR73, WRAP53, WSB1, XBP1, XPC, XPO1, XPO4, XPO6, XPR1, XRCC5, XTBD1, YAE1, YBEY, YEATS4, YJU2, YKT6, YLPM1, YME1L1, YRDC, YTHDC2,
YWHAH, YWHAQ, ZBED8L, ZBTB10, ZBTB17, ZBTB43, ZBTB48, ZBTB49, ZC3H11A, ZC3H12A, ZC3H13, ZC3H15, ZC3H18, ZC3H7B, ZC3HAV1L, ZC3HC1, ZCCHC9, ZDHHC13, ZDHHC4, ZDHHC7, ZFP36L1, ZFPL1, ZFYVE19, ZFYVE26, ZFYVE27,
ZKSCAN1, ZKSCAN3, ZKSCAN4, ZMAT2, ZNF10, ZNF101, ZNF12, ZNF136, ZNF14, ZNF148, ZNF155, ZNF169, ZNF17, ZNF174, ZNF182, ZNF184, ZNF197, ZNF202, ZNF207, ZNF226, ZNF227, ZNF23, ZNF252P, ZNF26, ZNF264,
ZNF266, ZNF271P, ZNF273, ZNF276, ZNF282, ZNF286B, ZNF292, ZNF317, ZNF321P, ZNF33B, ZNF346, ZNF35, ZNF397, ZNF410, ZNF419, ZNF425, ZNF426, ZNF461, ZNF484, ZNF485, ZNF490, ZNF502, ZNF517, ZNF519, ZNF526,
ZNF547, ZNF551, ZNF564, ZNF565, ZNF594, ZNF597, ZNF611, ZNF619, ZNF621, ZNF622, ZNF627, ZNF638, ZNF669, ZNF670, ZNF670-ZNF695, ZNF671, ZNF689, ZNF696, ZNF701, ZNF707, ZNF76, ZNF766, ZNF771, ZNF784, ZNF789,
ZNF800, ZNF844, ZNF845, ZNF846, ZNF85, ZNF878, ZNF880, ZNHIT3, ZNHIT6, ZPR1, ZSCAN12, ZSCAN16, ZSCAN9, ZSWIM1, ZSWIM6, ZZZ3
